quinone binding
Homo sapiens, Gene Ontology annotations

Binding to a quinone, any member of a class of diketones derivable from aromatic compounds by conversion of two CH groups into CO groups with any necessary rearrangement of double bonds.

Identifier: GO:0048038
Parent terms: is a small molecule binding
Child terms with annotated genes: ubiquinone binding (6)
Aspect: molecular function
Evidence codes: IBA biological aspect of ancestor; IDA direct assay; IEA electronic annotation; NAS non-traceable author statement

Genes annotated directly (4):
- AOC3 (amine oxidase copper containing 3): enables, IDA PMID:9653080; IEA
- CBR4 (carbonyl reductase 4): enables, IDA PMID:19000905; IBA
- ETFDH (electron transfer flavoprotein dehydrogenase): enables, IDA PMID:14640977
- HSD17B8 (hydroxysteroid 17-beta dehydrogenase 8): enables, IBA

Genes annotated directly: enables, IEA (4):
AOC2, NDUFS7, NDUFS2, AOC1

Complexes and other annotated entities (1):
- Mitochondrial respiratory chain complex I: enables, NAS PMID:30030361

Further genes annotated to more specific terms (5):
COQ10A, COQ10B, MT-ND4, SDHB, SDHD
